# immune receptor activity

Organism: Canis lupus familiaris
Source: Gene Ontology annotations
Aspect: molecular function
Evidence codes: IBA biological aspect of ancestor; IEA electronic annotation

Receiving a signal and transmitting it in a cell to initiate an immune response.

Genes annotated directly (3):
- NCR3 (natural cytotoxicity triggering receptor 3): enables, IEA
- GP6 (glycoprotein VI platelet): enables, IBA
- LAIR1 (leukocyte associated immunoglobulin like receptor 1): enables, IBA

Further genes annotated to more specific terms (126):
CXCR3, IL2RA, C5AR1, FCGR2B, IL6R, LOC100686341, IL17RA, CCRL2, IL17RB, IL1RAP, IL17RD, CCR1, IL20RB, MFSD6, IFNAR1, LOC111093726, LEPR, ACKR1, GFRA1, IFNLR1, IL2RG, IL18R1, CSF2RB, IL4R, CCR10,
IL20RA, IL13RA1, CXCR6, FPR2, CXCR5, CX3CR1, CXCR2, LTB4R, ACKR4, KLRD1, IL11RA, C3AR1, CD44, AGTR2, EPOR, IFNGR2, IL1R1, FCER1A, PIGR, IL6ST, IL17RC, CTSH, A0A8I3RS62, KLRK1, CXCR4,
GPR25, CD3G, IL22RA1, F3, IL31RA, GHR, IL13RA2, ACKR3, LOC484309, IL2RB, CSF3R, IL9R, CCR3, BDKRB1, CCR6, PRLR, IL17REL, CD247, CCR9, IL12RB2, IL10RA, IL1R2, RXFP3, CD3D, LOC478984,
FCER1G, IL7R, CMKLR2, CRLF1, A0A8I3RS37, IL3RA, GPR75, AGTR1, FCGR1A, XCR1, CMKLR1, CD74, A0A8I3MLE4, IL27RA, A0A8I3SA57, IL15RA, GFRA2, GFRA4, IL21R, CCR2, PTGDR2, IFNAR2, CSF2RA, MPL, CRLF2,
IL12RB1, LIFR, CNTFR, IL36R, OSMR, IL22RA2, GPR33, IL10RB, C5AR2, IL12B, BDKRB2, FCER2, IL5RA, CD4, CCR4, GFRAL, IL18RAP, LOC484306, IL17RE, FZD4, IL23R, IFNGR1, CCR7, EBI3, CCR5,
LOC611446

Identifier: GO:0140375
Parent terms: is a signaling receptor activity
Child terms with annotated genes: complement receptor activity (9); cytokine receptor activity (97); immunoglobulin receptor activity (7); MHC class I receptor activity (9); MHC class Ib receptor activity (2); MHC class II receptor activity (3)
